Pexophagosome
Homo sapiens, Harmonizome dataset COMPARTMENTS Text-mining Protein Localization Evidence Scores 2025

Link: http://amigo.geneontology.org/amigo/term/GO:1990457
Set type: cellular component
Association: protein-cellular component associations from automated text-mining of biomedical literature
Measurement: association by text-mining

Genes (135):
- GABARAPL2 (GABA type A receptor associated protein like 2)
- GABARAPL1 (GABA type A receptor associated protein like 1)
- PEX3 (peroxisomal biogenesis factor 3)
- PEX11A (peroxisomal biogenesis factor 11 alpha)
- PEX5 (peroxisomal biogenesis factor 5)
- WIPI1 (WD repeat domain, phosphoinositide interacting 1)
- PEX5L (peroxisomal biogenesis factor 5 like)
- ULK1 (unc-51 like autophagy activating kinase 1)
- DNM1 (dynamin 1)
- SNRPA1 (small nuclear ribonucleoprotein polypeptide A')
- RB1CC1 (RB1 inducible coiled-coil 1)
- NBR1 (NBR1 autophagy cargo receptor)
- PIK3R4 (phosphoinositide-3-kinase regulatory subunit 4)
- MAN2C1 (mannosidase alpha class 2C member 1)
- SLC25A17 (solute carrier family 25 member 17)
- MID2 (midline 2)
- GPHA2 (glycoprotein hormone subunit alpha 2)
- PEX2 (peroxisomal biogenesis factor 2)
- PEX19 (peroxisomal biogenesis factor 19)
- LONP2 (lon peptidase 2, peroxisomal)
- WIPI2 (WD repeat domain, phosphoinositide interacting 2)
- PEX13 (peroxisomal biogenesis factor 13)
- PEX6 (peroxisomal biogenesis factor 6)
- GABARAP (GABA type A receptor-associated protein)
- ATG12 (autophagy related 12)
- PEX12 (peroxisomal biogenesis factor 12)
- BECN1 (beclin 1)
- ATG5 (autophagy related 5)
- DNM1L (dynamin 1L)
- ATP6V1B1 (ATPase H+ transporting V1 subunit B1)
- PIKFYVE (phosphoinositide kinase, FYVE-type zinc finger containing)
- SNX4 (sorting nexin 4)
- PEX16 (peroxisomal biogenesis factor 16)
- ATG7 (autophagy related 7)
- CMKLR2 (chemerin chemokine-like receptor 2)
- MAP2K2 (mitogen-activated protein kinase kinase 2)
- ATP6V1B2 (ATPase H+ transporting V1 subunit B2)
- PEX7 (peroxisomal biogenesis factor 7)
- ACBD5 (acyl-CoA binding domain containing 5)
- KDELR1 (KDEL endoplasmic reticulum protein retention receptor 1)
- USP30 (ubiquitin specific peptidase 30)
- UVRAG (UV radiation resistance associated)
- ULK2 (unc-51 like autophagy activating kinase 2)
- ATG13 (autophagy related 13)
- ABCD3 (ATP binding cassette subfamily D member 3)
- FIS1 (fission, mitochondrial 1)
- PEX14 (peroxisomal biogenesis factor 14)
- SRGN (serglycin)
- PEX11B (peroxisomal biogenesis factor 11 beta)
- OSBP (oxysterol binding protein)
- ATG3 (autophagy related 3)
- PIK3C3 (phosphatidylinositol 3-kinase catalytic subunit type 3)
- CD300C (CD300c molecule)
- VAC14 (VAC14 component of PIKFYVE complex)
- PLN (phospholamban)
- PRDX5 (peroxiredoxin 5)
- SNX1 (sorting nexin 1)
- CCZ1B (CCZ1B vacuolar protein trafficking and biogenesis associated)
- ACBD4 (acyl-CoA binding domain containing 4)
- PEX11G (peroxisomal biogenesis factor 11 gamma)
- WDR45 (WD repeat domain 45)
- PEX10 (peroxisomal biogenesis factor 10)
- TRIM50 (tripartite motif containing 50)
- WDFY3 (WD repeat and FYVE domain containing 3)
- GID4 (GID complex subunit 4 homolog)
- BNIP3L (BCL2 interacting protein 3 like)
- PGK1 (phosphoglycerate kinase 1)
- PI3 (peptidase inhibitor 3)
- MAP1LC3A (microtubule associated protein 1 light chain 3 alpha)
- NIPSNAP2 (nipsnap homolog 2)
- BCL2L13 (BCL2 like 13)
- ATG14 (autophagy related 14)
- FYCO1 (FYVE and coiled-coil domain autophagy adaptor 1)
- ANKRD26 (ankyrin repeat domain 26)
- NIPSNAP1 (nipsnap homolog 1)
- FUNDC1 (FUN14 domain containing 1)
- MTMR14 (myotubularin related protein 14)
- TRMU (tRNA mitochondrial 2-thiouridylase)
- ESD (esterase D)
- RHEB (Ras homolog, mTORC1 binding)
- SQSTM1 (sequestosome 1)
- PIP5K1B (phosphatidylinositol-4-phosphate 5-kinase type 1 beta)
- AOX1 (aldehyde oxidase 1)
- AMPH (amphiphysin)
- ATG16L1 (autophagy related 16 like 1)
- NSF (N-ethylmaleimide sensitive factor, vesicle fusing ATPase)
- MUL1 (mitochondrial E3 ubiquitin protein ligase 1)
- CALCOCO2 (calcium binding and coiled-coil domain 2)
- MEX3D (mex-3 RNA binding family member D)
- SNX8 (sorting nexin 8)
- TECPR1 (tectonin beta-propeller repeat containing 1)
- MEX3C (mex-3 RNA binding family member C)
- USP35 (ubiquitin specific peptidase 35)
- PEX26 (peroxisomal biogenesis factor 26)
- SLC36A4 (solute carrier family 36 member 4)
- MTMR3 (myotubularin related protein 3)
- ZFYVE1 (zinc finger FYVE-type containing 1)
- SUPT20H (SPT20 homolog, SAGA complex component)
- KIFC3 (kinesin family member C3)
- PGAM5 (PGAM family member 5, mitochondrial serine/threonine protein phosphatase)
- VTI1B (vesicle transport through interaction with t-SNAREs 1B)
- SLC36A1 (solute carrier family 36 member 1)
- AMFR (autocrine motility factor receptor)
- OPTN (optineurin)
- ATM (ATM serine/threonine kinase)
- INPP4A (inositol polyphosphate-4-phosphatase type I A)
- RUBCN (rubicon autophagy regulator)
- MAP2K1 (mitogen-activated protein kinase kinase 1)
- ECH1 (enoyl-CoA hydratase 1)
- PIP5K1A (phosphatidylinositol-4-phosphate 5-kinase type 1 alpha)
- BIN1 (bridging integrator 1)
- NUFIP1 (nuclear FMR1 interacting protein 1)
- ADCY10 (adenylate cyclase 10)
- SERPINE2 (serpin family E member 2)
- PEF1 (penta-EF-hand domain containing 1)
- LTN1 (listerin E3 ubiquitin protein ligase 1)
- ATG101 (autophagy related 101)
- TOMM70 (translocase of outer mitochondrial membrane 70)
- AMBRA1 (autophagy and beclin 1 regulator 1)
- CCPG1 (cell cycle progression 1)
- VCP (valosin containing protein)
- ALOX15 (arachidonate 15-lipoxygenase)
- MAPK8 (mitogen-activated protein kinase 8)
- ARIH1 (ariadne RBR E3 ubiquitin protein ligase 1)
- NEDD4L (NEDD4 like E3 ubiquitin protein ligase)
- AGXT (alanine--glyoxylate aminotransferase)
- TREH (trehalase)
- SRR (serine racemase)
- PTEN (phosphatase and tensin homolog)
- PLEK2 (pleckstrin 2)
- PLEK (pleckstrin)
- TPI1 (triosephosphate isomerase 1)
- TOMM7 (translocase of outer mitochondrial membrane 7)
- GDAP1 (ganglioside induced differentiation associated protein 1)
- RPS6KB1 (ribosomal protein S6 kinase B1)
